Organism: Caenorhabditis elegans
Source: Gene Ontology annotations
Aspect: biological process
Evidence codes: IBA biological aspect of ancestor

Genes annotated directly (1):
- mxt-1: involved in, IBA

GO term: regulation of formation of translation initiation ternary complex
Any process that modulates the frequency, rate or extent of formation of translation initiation ternary complex.
Identifier: GO:1901190
Synonyms: regulation of translation initiation ternary complex assembly
Parent terms: is a regulation of protein-containing complex assembly
Regulates: regulates formation of translation initiation ternary complex
